Compound: PD229793
Species: Homo sapiens
Database: Probes & Drugs

Targets (8):
- CYP2C19 (cytochrome P450 family 2 subfamily C member 19): biochemical pActivity 6.45
- CYP2C9 (cytochrome P450 family 2 subfamily C member 9): biochemical pActivity 5.15
- CYP2D6 (cytochrome P450 family 2 subfamily D member 6 (gene/pseudogene)): biochemical pActivity 4.85
- CYP3A4 (cytochrome P450 family 3 subfamily A member 4): biochemical pActivity 5.4
- KMT2A (lysine methyltransferase 2A): biochemical pActivity 5.0
- MEN1 (menin 1): biochemical pActivity 5.0
- PKM (pyruvate kinase M1/2): biochemical pActivity 4.8
- RORC (RAR related orphan receptor C): biochemical pActivity 4.95
